Organism: Homo sapiens
Source: DrugCentral

Targets (4):
- DRD4 (dopamine receptor D4): pKi 5.68; gpcr
- DRD3 (dopamine receptor D3): pKi 7.06; gpcr
- DRD2 (dopamine receptor D2): pKi 7.29; gpcr
- MPO (myeloperoxidase): pIC50 5.12; enzyme

Compound: levosulpiride
